microRNA set: UCCUCUG
Species: Gallus gallus
Database: miEAA, miRBase Seed family mature

microRNAs (1):
- gga-miR-1564-3p
